Pathway: salvage pathways of pyrimidine ribonucleotides
Species: Mus musculus
Database: MouseCyc, ConsensusPathDB

Genes (15):
Uck1, Nme5, Nmrk1, Upp2, Nme3, Cda, Apobec1, Nme6, Nme4, Upp1, Rp2, Nme2, Uck2, Aicda, Nme1
